# PD227265

Organism: Homo sapiens
Source: Probes & Drugs

Targets (4):
- PTPN11 (protein tyrosine phosphatase non-receptor type 11): biochemical pActivity 4.7
- ATM (ATM serine/threonine kinase): biochemical pActivity 6.2
- KMT2A (lysine methyltransferase 2A): biochemical pActivity 4.65
- MEN1 (menin 1): biochemical pActivity 4.65
